detection of chemical stimulus involved in sensory perception of bitter taste
Homo sapiens, Harmonizome dataset GO Biological Process Annotations

The series of events required for a bitter taste stimulus to be received and converted to a molecular signal. (Gene Ontology, GO_0001580)

Link: http://amigo.geneontology.org/amigo/term/GO:0001580
Set type: biological process
Association: gene-biological process associations from curated gene annotations
Measurement: association by literature curation

Genes (34):
- AZGP1 (alpha-2-glycoprotein 1, zinc-binding)
- CA6 (carbonic anhydrase 6)
- CST1 (cystatin SN)
- CST2 (cystatin SA)
- CST4 (cystatin S)
- GNAT1 (G protein subunit alpha transducin 1)
- GNAT2 (G protein subunit alpha transducin 2)
- GNAT3 (G protein subunit alpha transducin 3)
- LPO (lactoperoxidase)
- PIGR (polymeric immunoglobulin receptor)
- PIP (prolactin induced protein)
- RTP3 (receptor transporter protein 3)
- RTP4 (receptor transporter protein 4)
- TAS2R1 (taste 2 receptor member 1)
- TAS2R10 (taste 2 receptor member 10)
- TAS2R13 (taste 2 receptor member 13)
- TAS2R14 (taste 2 receptor member 14)
- TAS2R16 (taste 2 receptor member 16)
- TAS2R19 (taste 2 receptor member 19)
- TAS2R3 (taste 2 receptor member 3)
- TAS2R30 (taste 2 receptor member 30)
- TAS2R31 (taste 2 receptor member 31)
- TAS2R38 (taste 2 receptor member 38)
- TAS2R39 (taste 2 receptor member 39)
- TAS2R4 (taste 2 receptor member 4)
- TAS2R40 (taste 2 receptor member 40)
- TAS2R41 (taste 2 receptor member 41)
- TAS2R43 (taste 2 receptor member 43)
- TAS2R46 (taste 2 receptor member 46)
- TAS2R5 (taste 2 receptor member 5)
- TAS2R50 (taste 2 receptor member 50)
- TAS2R60 (taste 2 receptor member 60)
- TAS2R7 (taste 2 receptor member 7)
- TAS2R8 (taste 2 receptor member 8)
